Transcription factor: TFAP2B (transcription factor AP-2 beta)
Species: Homo sapiens
Database: ChEA3 tissue library, endocrine glands
Content: genes co-expressed with the factor in samples of this tissue

Co-expressed genes (300):
RTL1, MAB21L1, HOXA13, ABCF3, KLF1, CRCT1, NAP1L1P2, CLCA1, PPDPFL, DIPK1C, TMPRSS5, APOA4, SOX2, FXYD3, PITX2, BPIFA4P, SOX10, AC067940.1, TMPRSS11E, LRRC53, HNRNPCL3, MYADML2, OR10AE3P, SGCG, CYCSP26,
HNRNPCL4, GTF2F2P2, RP11-554D15.2, AC003002.4, SETP3, LONRF2P2, DEFA4, HOXC9, SUPT20HL1, GNAT2, SAXO1, BCRP8, SOX21, ROPN1, ANKRD34C, AC011295.1, APOA5, RP11-720N19.1, AC026954.6, CH17-124M20.1, TLK1P1, TGM7, ZNRF2P3, FAM74A3, FCF1P1,
H2AC10P, OR2K2, RP11-54F2.1, AC069368.3, AL022578.1, ADRB2, TRAV10, FXYD1, PXT1, RP11-259G18.1, EGFLAM, OLFM4, AC005077.8, SMR3B, RP11-475E11.9, RP11-382B18.3, KLHL38, CERS3, RP11-797J4.1, MYPN, RP4-614C10.1, RP11-311D14.1, CLC, RP11-343C2.10, ZNF324B,
RP11-336N8.3, TRBV10-3, TNMD, PKDCC, PMS2P7, HRCT1, FOXA1, RFESD, BTBD10P2, H4C16, NPM1P14, SOX3, TREHP1, HSD11B1, CTD-2006C1.13, RBM14-RBM4, H3-7, PACSIN3, HDC, RP11-90E9.1, SMPX, PAX7, H3C6, RP11-573M3.3, FBXO39,
RPL12P2, ELF5, RP4-791K14.2, SPRR3, FP325317.1, ANKRD34A, PMS2CL, CAV3, ABRA, CTD-3105H18.16, HOXB6, LRRC14B, RP11-211G3.2, LOC100421166, TRIM80P, BNIP3P39, ADGRF3, SALL4P7, AC003002.6, UCP3, ASB2, FCGR2A, ZBED8, PCDHB6, ANKRD2,
TULP1, CTD-3222D19.2, U91328.2, TRAV26-2, SLC26A3, WBP1, H2BC20P, HMGB3P22, RPS6P7, CTD-2224J9.8, CDC42P1, H3C11, RNF39, ITPRID1, PLA2G12AP1, TRAV4, SUMO2P17, C12orf42, PACSIN1, GSC, DNAJB4, KRT6B, LNP1, MUC7, CHRNG,
RP11-174O3.3, RP11-540D14.8, HELQ, AC008694.3, ANKRD36BP1, BEST3, CAPNS2, ENPP7P2, ADRB1, APOBEC2, RP11-578F21.1, AC092570.3, SNHG33, CACNG1, TUBA5P, RAB4B-EGLN2, ALDOB, CH17-270A2.2, ASPN, C2CD4B, HSPB6, RP11-3K24.3, CCT6B, MTCO1P48, PMS2P2,
NDUFS7, CIMAP1A, ZGPAT, SMTNL2, RP11-301M17.1, LIN28AP1, AC004076.9, CAPN6, VN1R83P, AC008268.2, KERA, F2, RNF126P1, SEMA6C, H2AC12, SEPTIN7P9, NKX2-3, SDR16C5, RP11-195F19.5, ADCYAP1R1, CEP83, JAM3, AL590762.11, ADCYAP1, UBTFL8,
NANOGNBP2, MYOZ2, AKR7A3, CDH15, HSPB7, GCOM1, GASK1A, GPC3, RHCG, PON3, PUS1, WNT2, SETD9, TRIM13, ING1, ASB5, SETP5, NPM1P24, SCAND3, PDE4D, UBAP2, ATP6V1B1, CNTN1, PKDREJ, PPP1R3D,
AC099535.4, GNL3, RP11-383G6.4, LMOD2, H2BC7, SDR42E2, PRPF3, ABCB5, CTD-2554C21.1, RTL3, MAGED4, C19orf67, NOP58, CDC5L, C6orf52, CTC1, HAND2, CILP, VSIG8, H2BC21, BLTP3A, CSF3, SLU7, ANGPTL7, MLIP,
H2BC16P, CSKMT, TLE4, LRRC26, LRRC17, RP11-268I9.1, C12orf57, WRAP53, PCARE, ANKRD35, F10, MESTP1, MFAP5, FHL3, C19orf81, PMS2P1, ATF1, CCR10, ARHGAP11B, NEURL1, SOSTDC1, UST, FASTKD4, PALMD, RANBP1,
H2AJ, CLDND2, DBP, METTL1, TBC1D23, MFSD8, MUC6, SNHG32, RP11-864I4.1, SLC39A2, CCAR1, RP11-455G16.1, ZIC4, ATG13, HES7, TCF15, RP11-210N13.1, DDX39B, RP11-196G11.1, CRYBB3, ZC3H11B, RACK1, RP11-723O4.6, HCRTR1, MYL1
